Organism: Rattus norvegicus
Source: Alliance of Genome Resources disease annotations
Evidence codes: IEA electronic annotation

Associated genes (16):
- H2-m10.6l (histocompatibility 2, M region locus 10.6 like): implicated via orthology, IEA based on HLA-B (Hsa)
- RT1-A1 (RT1 class Ia, locus A1): implicated via orthology, IEA based on HLA-B (Hsa)
- Il1b (interleukin 1 beta): marker via orthology, IEA based on IL1B (Hsa)
- RT1-M2 (RT1 class Ib, locus M2): implicated via orthology, IEA based on HLA-B (Hsa)
- RT1-CE16 (RT1 class I, locus CE16): implicated via orthology, IEA based on HLA-B (Hsa)
- RT1-CE11 (RT1 class I, locus CE11): implicated via orthology, IEA based on HLA-B (Hsa)
- RT1-M10-ps4 (RT1 class I, locus M10, pseudogene 4): implicated via orthology, IEA based on HLA-B (Hsa)
- RT1-CE2 (RT1 class I, locus CE2): implicated via orthology, IEA based on HLA-B (Hsa)
- RT1-A2 (RT1 class Ia, locus A2): implicated via orthology, IEA based on HLA-B (Hsa)
- Tnf (tumor necrosis factor): marker via orthology, IEA based on TNF (Hsa)
- Cx3cr1 (C-X3-C motif chemokine receptor 1): implicated via orthology, IEA based on CX3CR1 (Hsa)
- Il10 (interleukin 10): implicated via orthology, IEA based on IL10 (Hsa)
- Il6 (interleukin 6): marker via orthology, IEA based on IL6 (Hsa) | implicated via orthology, IEA based on IL6 (Hsa)
- RT1-CE1 (RT1 class I, locus1): implicated via orthology, IEA based on HLA-B (Hsa)
- RT1-S3 (RT1 class Ib, locus S3): implicated via orthology, IEA based on HLA-B (Hsa)
- RT1-CE14 (RT1 class I, locus CE14): implicated via orthology, IEA based on HLA-B (Hsa)

Disease: retinal vasculitis
A vasculitis that is characterized by inflammation of the vascular branches of the retinal artery and has symptom painless decrease of visual acuity, visual floaters, dark spot in vision, decreased ability to distinguish colors, and distortion of images such as linear images.
Identifier: DOID:11563
Parent terms: is a retinal vascular disease; is a vasculitis
